Organism: Homo sapiens
Source: ChEA3 tissue library, lymphatic
Content: genes co-expressed with the factor in samples of this tissue

Co-expressed genes (300):
MLC1, LGALS9C, RP11-357E16.1, ODAD2P1, SLCO4C1, CA1, XKRYP7, TRDV1, XKRY, HBD, CRYGD, PRSS33, PRYP1, LPAR3, PRY, KIR2DS1, TRGV5, HBB, PRDM16, KIR2DL5A, AC007742.3, ELOCP26, RPL7L1P8, TMEM178A, EZHIP,
RP11-748L13.7, RP11-432I13.5, IGDCC3, SVOPL, ILDR2, ADARB1, RPL22P5, BMP7, KRT18P62, IGHJ2P, LGALS9B, KIR3DS1, NDUFA5P10, LMO4, AKAP5, USP44, SYNPR, RARRES2P1, RORB, ABHD17AP6, CRYGB, HSPA8, CDY5P, CDY9P, TRDJ4,
PRSS57, TNFRSF9, UBASH3B, RP11-640M9.4, ITGAD, SEC31B, TSHZ1, PREP, TRBJ1-4, NRROS, GBP6, WNT8B, KCNQ5, RMP64, TRBJ1-1, CRYGFP, P2RY11, LY6G6F, AMER1, CUL1, PTGR3, RPS2P55, OFD1P1Y, GAPDHP48, CRIP1P2,
HNRNPLP2, EIF1P4, FMN2, PRSS21, EOMES, TRBJ1-3, CMC1, KCNA4, PRKCH, RP11-372E1.7, RP11-100G15.7, TRAJ60, PPAN-P2RY11, RARRES2P2, CCNJL, ALG1L11P, KRT40, IGHVII-46-1, KIR2DL5B, PRR32, REG4, AKR1D1P1, TRGC2, RP11-46I8.4, SCDP1,
CENPVL3, RP11-38J22.2, KLRG1, MMP23B, NUDT10, DEFA4, STAU2, FAM90A3, UQCRHP1, ITGA4, YJEFN3, RP11-403B2.3, BX842568.2, MPO, GLI3, PRSS41, AGGF1P3, CD247, CH507-216K13.1, CAMKV, LRIT2, CDYL, CTBP2, TRGJ1, TRGJ2,
WDR7, SMIM24, LBH, SYT6, PRYP3, IGHJ1P, ADGRL2, RAD23B, RFK, LIN7A, CYRIB, VN1R96P, TOX, GREB1, ELANE, AXIN1, NUDT11, SPRY2, SIRPG, CYRIA, PRTN3, XXBAC-BPG170G13.31, KLRD1, DEFB128, RP11-157E21.3,
GU182357.6, OR7E145P, GPM6B, RP11-578C11.2, RP11-848P1.7, KRT39, RP11-748L13.2, HSP90AA1, CERKL, FOXD3, DOCK3, KRT28, SLC6A19, RHAG, HMGN1P6, AC087499.4, HOMER1, SAMD3, BAGE5, KIR3DL2, CTSG, DGKZ, RTL3, GPR33, RP11-960H2.2,
CD244, CA7, IGLVIVOR22-1, P2RY10BP, PM20D2, GPAT2, PLCB1, NPSR1, EGFL6, SEC14L1, RP11-10I6.2, DNASE1L2, TPCN2, MYO5BP2, MIB2, OR10Z1, OBP2B, OR52R1, SERPINE2, WASHC2C, DGKD, KIR3DP1, WFDC10B, GPR50, SLC16A8,
OR4F17, NTRK1, KIR2DL3, ENPEP, CT47A12, AGGF1P2, SATL1, SCN10A, KRTAP20-1, ARMS2, CBLIF, PTPN12, SEMG2, SUN5, NXF2B, VWA3A, OR2F2, OR2M7, ABCC12, OR10H3, DSG4, CYP2A13, TFDP3, CPNE9, OR6Q1,
OR2F1, MROH2B, GAGE2E, HS3ST3B1, SLC6A18, GPRC6A, OR52K1, PGLYRP3, FSHR, OR5L1, MBD3L3, OR2T6, DYTN, HYDIN, XAGE1B, PER2, MARCO, FLRT3, RPTN, DSCAM, OR51L1, NXF5, GABRR1, FRMPD2B, SSX3,
CLCN1, KRT16P4, MUC2, HCN4, OR4S1, MUC12, MUC17, NLRP13, CFAP65, OR2G2, RP11-599B13.8, OR52D1, OR52K2, BPIFB6, SORCS3, OR51D1, TAS1R2, SAGE1, WHRN, KIR2DP1, NBPF6, MC3R, RP11-295D4.7, DUXAP1, OR4F15,
UMOD, MDGA2, SPATA31F1, OR10G7, ACTG1, TGM7, ZAN, AMY2A, DRD2, COL6A5, CTC-756D1.1, MROH5, OR1N2, PRR21, OR51T1, SPATA31F2P, OR2A2, DSPP, RP11-277P12.6, CSHL1, OR52M1, SLC22A24, OR1S1, OR10G8, OR6K6

Transcription factor: SOX2 (SRY-box transcription factor 2)
